dilated cardiomyopathy 2B
Xenopus laevis, Alliance of Genome Resources disease annotations

A dilated cardiomyopathy that has material basis in mutation in the GATAD1 gene on chromosome 7q21.

Identifier: DOID:0110441
Synonyms: CMD2B
Parent terms: is a autosomal recessive disease; is a dilated cardiomyopathy
Evidence codes: IEA electronic annotation

Associated genes (1):
- gatad1.L (GATA zinc finger domain containing 1 L homeolog): implicated via orthology, IEA based on GATAD1 (Hsa)
